Relations of Homo sapiens ZNF521 in curated interaction databases, through Pathway Commons

ZNF521 interacts with ACOT12 (BioGRID) [PMID 32296183]; AIRIM (BioGRID) [PMID 32296183]; BCAS2 (BioGRID) [PMID 32296183]; BFSP2 (BioGRID) [PMID 33961781]; BRAP (IntAct/BioGRID) [PMID 25820252]; CCNC (BioGRID) [PMID 32296183]; CDK3 (BioGRID) [PMID 32296183]; CDKN1B (BioGRID) [PMID 28158851]; CFAP298 (IntAct) [PMID 35914814]; CIB3 (BioGRID) [PMID 32296183]; CKS1B (BioGRID) [PMID 32296183]; CSNK2A1 (BioGRID) [PMID 32296183]; CXorf38 (BioGRID) [PMID 32296183]; DAXX (BioGRID) [PMID 11799127]; DTX2 (BioGRID) [PMID 32296183]; EBF1 (HPRD) [PMID 14630787]; EIF1AD (IntAct/BioGRID) [PMID 32296183]; ELAVL1 (BioGRID) [PMID 19322201]; EP300 (BioGRID) [PMID 21357426, 31941781]; EPHA4 (IntAct) [PMID 31413325]; ERG (IntAct/BioGRID) [PMID 35140242]; FBLN1 (BioGRID) [PMID 32296183]; FEV (IntAct/BioGRID) [PMID 35140242]; GATA1 (HPRD) [PMID 19049973]; GLI1 (BioGRID) [PMID 31558698].
ZNF521 interacts with GLI2 (BioGRID) [PMID 31558698]; GNG13 (BioGRID) [PMID 32296183]; GRHL2 (BioGRID) [PMID 32296183]; H3C1 (BioGRID) [PMID 31941781]; H3C10 (BioGRID) [PMID 31941781]; H3C11 (BioGRID) [PMID 31941781]; H3C12 (BioGRID) [PMID 31941781]; H3C2 (BioGRID) [PMID 31941781]; H3C3 (BioGRID) [PMID 31941781]; H3C4 (BioGRID) [PMID 31941781]; H3C6 (BioGRID) [PMID 31941781]; H3C7 (BioGRID) [PMID 31941781]; H3C8 (BioGRID) [PMID 31941781]; HDAC1 (IntAct/BioGRID) [PMID 23752268, 28514442, 31558698, 33961781]; HDAC2 (BioGRID) [PMID 35271311]; HGS (BioGRID) [PMID 32296183]; HMBOX1 (BioGRID) [PMID 32296183]; HMGB3 (BioGRID) [PMID 32296183]; HNF4A (IntAct/BioGRID) [PMID 35140242]; HOXC8 (BioGRID) [PMID 32296183]; HYOU1 (IntAct/BioGRID) [PMID 30021884]; ID3 (BioGRID) [PMID 12054881]; KAT2B (BioGRID) [PMID 28158851]; KLF16 (IntAct/BioGRID) [PMID 35140242]; KLHL14 (BioGRID) [PMID 33961781].
ZNF521 interacts with KLHL38 (BioGRID) [PMID 32296183]; KRTAP10-8 (BioGRID) [PMID 32296183]; KRTAP9-3 (BioGRID) [PMID 32296183]; LARP4 (BioGRID) [PMID 32296183]; LDLRAP1 (BioGRID) [PMID 32296183]; LONRF1 (BioGRID) [PMID 32296183]; LYST (BioGRID) [PMID 11984006]; MAPK1 (BioGRID) [PMID 22593617]; MAPK9 (BioGRID) [PMID 32296183]; MBD3L1 (IntAct/BioGRID) [PMID 26186194, 28514442, 33961781]; MBD3L2 (BioGRID) [PMID 33961781]; MTA1 (IntAct/BioGRID) [PMID 26186194, 28514442, 33961781]; MYB (BioGRID) [PMID 11781241]; NEIL2 (BioGRID) [PMID 32296183]; NFIX (IntAct/BioGRID) [PMID 35140242]; NFYC (BioGRID) [PMID 32296183]; NGLY1 (BioGRID) [PMID 32296183]; OSGIN1 (BioGRID) [PMID 32296183]; PAX6 (IntAct/BioGRID) [PMID 35140242]; PAX8 (BioGRID) [PMID 33961781]; PICALM (IntAct) [PMID 31413325]; PNMA5 (BioGRID) [PMID 32296183]; RAD52 (BioGRID) [PMID 32296183]; RARS1 (IntAct/BioGRID) [PMID 32296183]; RB1 (BioGRID) [PMID 10197586].
ZNF521 interacts with RBBP4 (BioGRID) [PMID 33961781]; RBBP7 (IntAct/BioGRID) [PMID 26186194, 28514442, 33961781]; RNF144B (BioGRID) [PMID 32296183]; RUNX1 (BioGRID) [PMID 10455134]; SAE1 (BioGRID) [PMID 32296183]; SEC14L4 (BioGRID) [PMID 32296183]; SMAD1 (BioGRID/HPRD) [PMID 14630787]; SMAD4 (BioGRID/HPRD) [PMID 14630787]; SOX5 (IntAct/BioGRID) [PMID 35140242]; SOX6 (IntAct/BioGRID) [PMID 35140242]; STAC (BioGRID) [PMID 32296183]; TBP (BioGRID) [PMID 10197586]; TLE4 (BioGRID) [PMID 10811620, 12153506]; TLK2 (BioGRID) [PMID 32296183]; UBE2I (BioGRID) [PMID 32296183]; UBE3A (BioGRID) [PMID 29426014]; UBXN2B (BioGRID) [PMID 32296183]; UBXN7 (BioGRID) [PMID 32296183]; VIRMA (BioGRID) [PMID 29507755]; ZMYM5 (BioGRID) [PMID 32296183]; ZNF17 (BioGRID) [PMID 33961781]; ZNF219 (IntAct/BioGRID) [PMID 26186194, 28514442, 33961781]; ZNF423 (BioGRID) [PMID 33961781].